8-oxo-7,8-dihydrodeoxyguanosine triphosphate pyrophosphatase activity
Dictyostelium discoideum, Gene Ontology annotations

Catalysis of the reaction: 8-oxo-7,8-dihydrodeoxyguanosine-triphosphate (8-oxo-dGTP) + H2O = 8-oxo-7,8-dihydrodeoxyguanosine phosphate (8-oxo-dGMP) + diphosphate. 8-oxo-dGTP is the oxidised form of the free guanine nucleotide and can act as a potent mutagenic substrate for DNA synthesis causing transversion mutations. 8-oxo-dGTPase hydrolyses 8-oxo-dGTP to its monophosphate form to prevent the misincorporation of 8-oxo-dGTP into cellular DNA.

Identifier: GO:0035539
Synonyms: 8-oxo-7,8-dihydro-2'-deoxyguanosine 5'-triphosphate pyrophosphohydrolase activity; 8-oxo-7,8-dihydro-deoxyguanosine triphosphate pyrophosphatase activity; 8-oxo-7,8-dihydrodeoxyguanosine triphosphatase activity; 8-oxo-dGTP pyrophosphohydrolase activity; 8-oxo-dGTPase activity
Parent terms: is a nucleoside triphosphate diphosphatase activity
Aspect: molecular function
Evidence codes: IBA biological aspect of ancestor; IEA electronic annotation

Genes annotated directly (1):
- MTH (7,8-dihydro-8-oxoguanine triphosphatase): enables, IEA; IBA
